negative regulation of reactive oxygen species metabolic process (GO:2000378)
Rattus norvegicus, miEAA, GO Annotations indirect mature

microRNAs (11):
rno-miR-1-3p rno-miR-145-5p rno-miR-15b-5p rno-miR-16-5p rno-miR-181a-5p rno-miR-206-3p rno-miR-30a-5p rno-miR-30b-5p rno-miR-30c-5p rno-miR-34a-5p rno-miR-433-3p
